Langat virus capsid protein
Homo sapiens, Enrichr library Virus-Host PPI P-HIPSTer 2020

Set type: human proteins that interact, or are predicted to interact, with a virus or viral protein
Resource: http://phipster.org/

Genes (33):
- APP (amyloid beta precursor protein)
- BAG3 (BAG cochaperone 3)
- BRCA1 (BRCA1 DNA repair associated)
- CALM1 (calmodulin 1)
- CBL (Cbl proto-oncogene)
- CDK2 (cyclin dependent kinase 2)
- CSNK2A1 (casein kinase 2 alpha 1)
- CTNNB1 (catenin beta 1)
- CUL1 (cullin 1)
- ESR1 (estrogen receptor 1)
- EZR (ezrin)
- GRB2 (growth factor receptor bound protein 2)
- GSK3B (glycogen synthase kinase 3 beta)
- HSPA4 (heat shock protein family A (Hsp70) member 4)
- MSN (moesin)
- NCOR1 (nuclear receptor corepressor 1)
- PIK3R1 (phosphoinositide-3-kinase regulatory subunit 1)
- PSMD1 (proteasome 26S subunit, non-ATPase 1)
- PXN (paxillin)
- RARA (retinoic acid receptor alpha)
- RPL13 (ribosomal protein L13)
- SFN (stratifin)
- SRC (SRC proto-oncogene, non-receptor tyrosine kinase)
- STAT1 (signal transducer and activator of transcription 1)
- STAT3 (signal transducer and activator of transcription 3)
- VARS1 (valyl-tRNA synthetase 1)
- YWHAB (tyrosine 3-monooxygenase/tryptophan 5-monooxygenase activation protein beta)
- YWHAE (tyrosine 3-monooxygenase/tryptophan 5-monooxygenase activation protein epsilon)
- YWHAG (tyrosine 3-monooxygenase/tryptophan 5-monooxygenase activation protein gamma)
- YWHAH (tyrosine 3-monooxygenase/tryptophan 5-monooxygenase activation protein eta)
- YWHAQ (tyrosine 3-monooxygenase/tryptophan 5-monooxygenase activation protein theta)
- YWHAZ (tyrosine 3-monooxygenase/tryptophan 5-monooxygenase activation protein zeta)
- ZNF263 (zinc finger protein 263)
